Organism: Homo sapiens
Source: miEAA, miRTarBase mature

microRNAs (4):
- hsa-let-7b-5p
- hsa-let-7c-5p
- hsa-miR-149-5p
- hsa-miR-744-5p

microRNA set: GSK3A
